Organism: Caenorhabditis elegans
Source: WormEnrichr library GO Biological Process GeneRIF
Set type: genes linked to the term through PubMed papers that mention both

Genes (14):
- hmr-1 (Cadherin-related hmr-1)
- elt-3 (Transcription factor elt-3)
- hmp-2 (Armadillo/beta-catenin-like repeat protein;Beta-catenin-like protein hmp-2)
- xrep-4 (F-box domain-containing protein)
- cblc-1 (MMACHC-like protein)
- cep-1 (Transcription factor cep-1)
- gcs-1 (Glutamate--cysteine ligase)
- egl-1 (Programmed cell death activator egl-1)
- alh-6 (Aldehyde dehydrogenase domain-containing protein;L-glutamate gamma-semialdehyde dehydrogenase)
- daf-16 (Forkhead box protein O)
- hmp-1 (Alpha-catenin-like protein hmp-1;Vinculin)
- wdr-23 (DDB1- and CUL4-associated factor 11 homolog)
- brap-2 (BRCA1-associated protein homolog 2)
- skn-1 (BZIP domain-containing protein;Protein skinhead-1)

Gene list: glutathione metabolic process (GO:0006749)
